TAFAZZIN (tafazzin, phospholipid-lysophospholipid transacylase)
Homo sapiens, GTRD 20.06

Method: at least one ChIP-seq meta-cluster of the factor in the promoter, -1000 to +100 bp from the transcription start site

Bound genes (542):
SRSF10, DIS3L, CRACR2A, HPS4, LOC124904795, SH3BP4, FLT3LG, GALK1, COXFA4, EXOC3L4, LSP1, MICB, FKBP7, TBC1D22A, MAP6D1, ZC3H7A, OSGEPL1, CXADR, SCN5A, ENSG00000258457, TJP2, ENSG00000228350, CAPN2, RAB11FIP4, CFAP99,
CEP85, AC009560.1, LINC01203, H3P1, MNMIP1, TMT1B, NALT1, AC104123.1, CDK11A, SLC7A6, LOC101927557, SLC4A8, LINC01843, HCG20, Z95114.4, C15orf62, RASGRP2, RPL36, SAMD4A, ENSG00000253330, TK1, MRPS12, TBC1D4, AC080078.1, REEP5,
SLC39A1, WT1-AS, MYBBP1A, SPEG, TOGARAM2, PAX5, ZNF792, PEF1, SFN, BCAM, CAPS2, LEMD1, CHRNB1, PTPN14, AL590644.1, UBFD1, CBX4, IGFL2-AS1, GCLC, MMP19, ENSG00000273189, ITGA3, MOV10L1, TRIB3, ENSG00000233352,
TFAP2C, KIAA1328, ENSG00000234279, SGPL1, TIMM44, CSK, ADAMTS8, CACNA2D4, SEPTIN9, AL356859.1, ENSG00000280177, DKK1, ZBTB4, COX20, EHD1, PARVA, PSG1, LAMTOR2, OTUD4, CHDH, CDH24, GPR3, ZNF638, RBBP5, RPS6KA1,
MAFK, BBC3, LOC93429, ZNF417, HOOK2, ABCA2, PITX3, ETV4, RAB8A, PTPN11, TTYH2, C9, LINC01968, ARHGEF17-AS1, LRIG2, CES3, ENSG00000228293, CCT6P3, NFKBIB, LZTS2, SH2B3, LEMD2, GPER1, CENATAC, ENSG00000245552,
KCTD11, DSCR9, ENSG00000276528, ENSG00000267147, ZBTB34, HMCN1, ALG3, ADNP, ENSG00000236751, MIR22HG, AVPR1B-DT, DEAF1, SRCIN1, AL161937.1, ENSG00000239332, ING4, CBLN3, CORO1A, HPCA, RPGR, PIWIL2, ANKS6, CCDC9B, YBX3, HACD2,
ENSG00000226580, MGRN1, FSCN2, MELTF, PPP1R26, PHLDB1, SNRPA1, CACNB3, SOCS3, LTBP2, ENSG00000255045, ENSG00000239899, SNX8, SKA2, ANKRD63, CCDC88B, NOX4, RPAP2, CYP2E1, CRY2, NR1H3, CLDN6, UBQLN4, FAM186A, CEACAM7,
TMEM86A, PDXK, HHAT, POGK, ENSG00000258570, THEM4, ENSG00000173366, FER, LOC102723834, DNAAF3, LINC01775, LINC01275, SRF, AC004771.3, VAC14, AC007952.6, HOXA1, CHD8, HEXIM2-AS2, DDN, SPHK1, SYMPK, RDH13, PLXNB2, CDC42EP4,
ESPN, PAQR4, TMEM170A, ZBTB39, FXYD5, AP001363.2, CMTM3, SLC4A8-AS1, THBS1, ATAT1, NDUFAF8, ENSG00000266441, MEST, MYL12-AS1, MBD6, ARTN, ENSG00000271680, TRIB2, RORA, RELT, RPL32P3, ENSG00000235790, NXPH3, DOCK8, BNIP1,
CHD2, FMN1, USF2, ZSCAN29, MTHFR, LINC00466, SIRT2, RPIA, ENSG00000267375, AC211433.2, EXD3, TEAD1, GPNMB, PCOLCE-AS1, TNNT1, AC009961.1, RRAS, AATBC, HARBI1, DEDD, SNHG21, DNMT3A, FRMD6-AS1, RPL6, H3-3A,
ARHGEF39, MYO19, MAP2K3, TP53I3, ENSG00000267335, ENSG00000267530, ENSG00000248121, STX16, ENSG00000227014, MIR7155, LOC101928450, TFR2, LOC124905119, SLCO3A1, AP001160.3, NME2, AC020978.4, KRT8, AC007029.1, ENSG00000260148, ENSG00000271430, GAR1, CASKIN2, PIGS, ARHGAP28,
AL358472.4, L1CAM, CCDC85C, MIDN, AL365295.1, POLR3G, CIMIP2C, NOL4L, ENSG00000228750, GRHL1, EARS2, DYNC2I2, ENSG00000239523, RN7SKP192, ROM1, SYT8, LRP6, AC093904.1, SACK1D, SPINK2, PIGW, NCKAP1, BRD9P1, P4HTM, ENTPD3-AS1,
COL16A1, RAP2C, CRY1, RIOK3, ZBTB45, ARAP1, IL17RB, DAB2, STARD10, TCAM1P, ZZEF1, BEND6, EML3, HOTAIRM1, ZDHHC8, TERF2, EDN1, CDK6, GNA11, ZNF385C, ESAM, IDH3B, COL8A2, PARP1, ACP1,
SNHG16, ENSG00000225969, BIRC2, ENSG00000227775, AC009108.2, PKP4-AS1, OSGEPL1-AS1, ENSG00000255121, PITPNC1, ZCCHC4, TPGS2, AC124861.1, EFNA5, DHX34, ENSG00000240006, ENSG00000272562, STK17A, RHOG, CDK6-AS1, PFDN4, FOXL2, AL592071.1, AP003555.1, ENSG00000267110, NOTCH1,
RAPGEF3, SAMD10, FOXL2NB, PRKG1-AS1, SAE1, AFMID, PRR11, SNORC, AC012508.2, PDZD7, AVPR1B, CAMTA2, SYDE2, TSC2, SRI, NR4A1, ODAD1, POLR2D, LTBP1, PGAM1, LOC105372988, CST5, AMOTL2, SARS2, RN7SL736P,
EPS8L1, SLC37A4, PPP2R5A, SMTN, MYO15B, GLIPR1L2, KPTN, Y_RNA, SEPTIN9-DT, CXCR4, EIF2AK1, PRKAB1, STX16-NPEPL1, PPP1R3E, ENSG00000269476, DST, ALDH3B1, ZNF423, ESAM-AS1, UNC5CL, MCAM, ITGB5, CEP112, OVOS2P, CCDC124,
MBLAC2, SHROOM3, PDE4A, CLPB, CEACAM1, BATF3, TXNRD2, PRKACA, NOXA1, ENSG00000245750, AC018521.3, PIR, ANKRD1, LMNA, PRPF6, PKP4, PCNA, JUP, ENSG00000225762, MARCHF7, ENSG00000230558, MAB21L4, LOC124900439, ATL2, AL122125.1,
ENSG00000259132, SMIM13, ENSG00000279450, TGFB1I1, STRA6, NTHL1, AC127521.1, CRABP2, KSR1, PLEC, ENSG00000253552, ISG20, AJUBA, SYNJ2, PCOLCE, GAR1-DT, TEPSIN, DNAH2, KHNYN, CORO6, PLXNB3, GPAT4, METTL21A, GSTP1, AC118755.1,
TGFBI, ZFYVE28, LRRC3-DT, CELSR1, CYREN, MRPS9-AS1, AC015802.4, SELENOW, AC016831.1, LINC00240, CELSR3, ENSG00000267396, LOC124909376, ENSG00000251161, GUSBP2, ENSG00000254699, ADAMTSL5, ADSS1, CGB1, PDSS2, AC013762.1, H3C9P, LINC02251, LRIG2-DT, VPS72,
MIR298, PLCB3, ATXN2, MAP3K15, AXL, AHNAK, MYL12B, PRPF40B, CBX2, AANAT, ENSG00000220347, SERTAD2, POLR3A, ENSG00000280132, AVPI1, ENSG00000261717, RASAL1, ERBB3, CUX1, G6PC3, SYT12, FRMD6, CATSPERG, CNN3, NUB1,
ASXL1, GPI, ITM2C, ENSG00000239985, ENSG00000204060, ANKRD9, TSEN54, STMN1, FSD1L, EIF5A2, ENSG00000226881, ZNF217, SAP30BP-AS1, RRP12, FAM222A, CDS2, ENSG00000268061, CLCN6, ALDH2, EPOR, EIF1B, VEPH1, BCAN-AS2, H3P42, CYB561D1,
VEGFA, DIDO1, UBE2O, MRPL34, TMEM179B, SNHG26, RNU1-8P, PKMYT1, SUPV3L1, MIEN1, RFX2, TMOD1, CABIN1, MED13, RNF39, CRYBG1, EML6
